Relations of Homo sapiens YWHAZ in curated interaction databases, through Pathway Commons (part 2 of 2)

YWHAZ interacts with MARK1 (IntAct/BioGRID/HPRD) [PMID 14676191, 16306228, 28514442, 33961781, 35271311, 36736316]; MARK2 (IntAct/BioGRID/HPRD) [PMID 11257119, 14676191, 15161933, 15324659, 16306228, 28514442 and 6 more]; MARK3 (IntAct/BioGRID/HPRD) [PMID 14676191, 15161933, 16306228, 16959763, 16968750, 20642453 and 9 more]; MARK4 (IntAct/BioGRID/HPRD) [PMID 14676191, 16306228, 35271311]; MAST1 (IntAct/BioGRID) [PMID 25852190]; MAST2 (IntAct/BioGRID) [PMID 35271311, 36931259]; MAST3 (BioGRID) [PMID 35271311]; MAST4 (BioGRID) [PMID 35271311]; MBP (HPRD) [PMID 16049941]; MCC (BioGRID) [PMID 35271311]; MCM2 (BioGRID) [PMID 25963833]; MCM3 (IntAct) [PMID 15161933]; MDC1 (BioGRID) [PMID 22990118]; MDM2 (BioGRID) [PMID 29069755]; MDM4 (IntAct/BioGRID/HPRD) [PMID 16511560, 18356162, 28514442]; MEF2C (IntAct/BioGRID) [PMID 20936779]; MELK (IntAct/BioGRID) [PMID 35271311, 36931259]; MEPCE (BioGRID) [PMID 17643375]; MET (IntAct) [PMID 17353931]; MEX3B (BioGRID) [PMID 18779327]; MFF (BioGRID) [PMID 35271311]; MGMT (BioGRID) [PMID 16226712]; MICALL1 (BioGRID) [PMID 35271311]; MIEF1 (IntAct/BioGRID) [PMID 36931259]; MIIP (IntAct/BioGRID) [PMID 36931259].
YWHAZ interacts with MINK1 (IntAct/BioGRID/HPRD) [PMID 15032605, 36931259]; MIS12 (BioGRID) [PMID 35271311]; MITF (IntAct) [PMID 16822840]; MLF1 (HPRD) [PMID 12176995]; MLX (BioGRID) [PMID 35271311]; MLXIP (IntAct/BioGRID) [PMID 36931259]; MLXIPL (BioGRID) [PMID 36931259]; MOB3C (BioGRID) [PMID 37536630]; MORC3 (BioGRID) [PMID 36931259]; MOV10 (BioGRID) [PMID 22658674]; MPHOSPH9 (BioGRID) [PMID 20936779, 35271311, 36931259]; MPRIP (IntAct/BioGRID) [PMID 15161933, 28514442, 33961781, 35271311, 36931259]; MRPS27 (IntAct) [PMID 15161933]; MRPS28 (BioGRID) [PMID 36931259]; MS4A1 (BioGRID) [PMID 35271311]; MSL2 (BioGRID) [PMID 20936779]; MST1R (IntAct/BioGRID/HPRD) [PMID 12919677, 14505491]; MSX2 (BioGRID) [PMID 35356984]; MTBP (BioGRID) [PMID 35271311]; MTCH2 (BioGRID) [PMID 27684187]; MTCL1 (HPRD) [PMID 14676191]; MTCL2 (IntAct/BioGRID) [PMID 35271311, 36931259]; MTFR1L (BioGRID) [PMID 35271311]; MTMR10 (BioGRID) [PMID 35271311]; MTMR12 (IntAct/BioGRID) [PMID 36931259].
YWHAZ interacts with MTMR3 (BioGRID) [PMID 35271311]; MTMR4 (IntAct/BioGRID) [PMID 27432908, 28675297, 36931259]; MTNR1A (IntAct/BioGRID) [PMID 26514267]; MTOR (IntAct/BioGRID) [PMID 15161933, 17277771, 35271311, 36931259]; MTREX (IntAct/BioGRID) [PMID 36931259]; MTSS2 (IntAct/BioGRID) [PMID 36931259]; MTUS1 (BioGRID) [PMID 36931259]; MVP (IntAct) [PMID 15161933]; MYBBP1A (HPRD) [PMID 14676191]; MYC (BioGRID) [PMID 29467282, 35013218, 36424410]; MYCBP (IntAct/BioGRID) [PMID 36931259]; MYCBP2 (IntAct/BioGRID) [PMID 15161933, 26496610, 35271311, 36931259]; MYCN (BioGRID) [PMID 35013218]; MYH11 (IntAct) [PMID 20618440]; MYH13 (IntAct) [PMID 20618440]; MYH2 (IntAct) [PMID 20618440]; MYH3 (IntAct) [PMID 20618440]; MYH7 (IntAct) [PMID 20618440]; MYH9 (IntAct/BioGRID) [PMID 20618440, 20936779]; MYL12A (IntAct) [PMID 20618440]; MYL3 (IntAct) [PMID 20618440]; MYLK2 (IntAct/BioGRID) [PMID 20618440, 31980649]; MYO9A (IntAct/BioGRID) [PMID 36931259]; MYOF (IntAct) [PMID 15161933]; N4BP3 (IntAct/BioGRID) [PMID 35271311, 36931259].
YWHAZ interacts with NAA40 (BioGRID) [PMID 33916271]; NADK (IntAct/BioGRID) [PMID 15161933, 17353931, 28514442, 33961781, 36931259]; NAPSA (IntAct) [PMID 15161933]; NAV1 (IntAct/BioGRID) [PMID 36931259]; NAV2 (IntAct/BioGRID) [PMID 35271311, 36931259]; NBEAL2 (IntAct/BioGRID) [PMID 26496610]; NCAM2 (IntAct) [PMID 35914814]; NCAPD3 (BioGRID) [PMID 26344197]; NCBP3 (IntAct) [PMID 26382858]; NCKAP1 (IntAct/BioGRID) [PMID 17353931, 35271311]; NCKAP5L (IntAct/BioGRID) [PMID 36931259]; NCKIPSD (IntAct/BioGRID) [PMID 35271311, 36931259]; NCL (IntAct) [PMID 15161933]; NCOR1 (BioGRID) [PMID 17630505]; NCS1 (BioGRID) [PMID 35271311]; NDE1 (IntAct/BioGRID) [PMID 15161933, 35271311]; NECTIN2 (IntAct/BioGRID) [PMID 36931259]; NEDD4 (BioGRID) [PMID 33961781]; NEDD4L (IntAct/BioGRID) [PMID 15161933, 20936779, 34294877, 35271311, 36931259]; NEDD8 (IntAct/BioGRID) [PMID 21145461]; NEFL (HPRD) [PMID 16049941]; NEK1 (IntAct/BioGRID) [PMID 35271311, 36931259]; NEK4 (IntAct/BioGRID) [PMID 25798074]; NELFA (BioGRID) [PMID 35271311]; NELFB (IntAct/BioGRID) [PMID 35271311, 36931259].
YWHAZ interacts with NELFCD (BioGRID) [PMID 35271311]; NELFE (IntAct/BioGRID) [PMID 36931259]; NF1 (IntAct/BioGRID) [PMID 36931259]; NFATC1 (IntAct) [PMID 15161933]; NFATC2 (BioGRID/HPRD) [PMID 10611249, 27637333]; NFATC3 (IntAct/BioGRID) [PMID 36931259]; NFATC4 (BioGRID/HPRD) [PMID 10611249]; NFX1 (BioGRID) [PMID 31059266]; NGB (BioGRID) [PMID 31405213]; NHERF1 (BioGRID) [PMID 22863883]; NHS (IntAct/BioGRID) [PMID 36931259]; NHSL1 (IntAct/BioGRID) [PMID 36931259]; NHSL3 (IntAct/BioGRID) [PMID 36931259]; NIN (BioGRID) [PMID 35271311]; NISCH (BioGRID) [PMID 35271311]; NKD2 (IntAct/BioGRID) [PMID 26186194, 28514442, 33961781, 35271311]; NME1 (IntAct/BioGRID) [PMID 31980649]; NME2 (IntAct) [PMID 15161933]; NOLC1 (IntAct/BioGRID) [PMID 15161933, 17353931]; NOS2 (BioGRID) [PMID 23438482]; NOXA1 (IntAct) [PMID 17913709]; NPM1 (IntAct/BioGRID) [PMID 15161933, 20618440, 23402259]; NR2C2 (BioGRID) [PMID 30463901]; NR4A1 (HPRD) [PMID 16223362]; NSF (HPRD) [PMID 16049941].
YWHAZ interacts with NSL1 (IntAct/BioGRID) [PMID 26496610]; NTRK1 (BioGRID) [PMID 25921289]; NUAK2 (BioGRID) [PMID 36736316]; NUB1 (IntAct/BioGRID) [PMID 36931259]; NUDC (BioGRID) [PMID 35831314]; NUDCD2 (BioGRID) [PMID 32665550]; NUFIP1 (IntAct) [PMID 15161933]; NUMA1 (IntAct) [PMID 15161933]; NUMB (IntAct/BioGRID) [PMID 35271311, 36931259]; NUMBL (BioGRID) [PMID 35271311, 36931259]; NXF1 (BioGRID) [PMID 22658674]; OBSL1 (BioGRID) [PMID 24711643]; ODF2 (IntAct) [PMID 35709258]; OGT (BioGRID) [PMID 35271311]; OLA1 (BioGRID) [PMID 22863883]; OPTN (IntAct/BioGRID) [PMID 21903422]; OSBPL3 (IntAct/BioGRID) [PMID 28514442, 33961781, 35271311]; OSBPL6 (IntAct/BioGRID) [PMID 28514442, 33961781, 36931259]; OSBPL8 (BioGRID) [PMID 35271311]; OTOG (IntAct/BioGRID) [PMID 36931259]; OTUB1 (IntAct) [PMID 26752685]; P4HB (IntAct) [PMID 15161933]; PABIR1 (IntAct/BioGRID) [PMID 36931259]; PABIR2 (IntAct/BioGRID) [PMID 28514442, 33961781, 36931259]; PABPC4 (IntAct/BioGRID) [PMID 15161933, 17353931].
YWHAZ interacts with PABPN1 (IntAct) [PMID 15161933]; PACS2 (IntAct/BioGRID) [PMID 19481529, 28514442, 33961781]; PACSIN1 (IntAct) [PMID 31413325]; PAFAH1B1 (BioGRID) [PMID 35271311]; PAK1 (IntAct/BioGRID) [PMID 20936779]; PAK2 (BioGRID) [PMID 22863883, 35831314]; PAK4 (IntAct/BioGRID/HPRD) [PMID 15161933, 15324660, 17353931, 28514442, 29100370, 32707033 and 3 more]; PAK5 (IntAct/BioGRID) [PMID 28514442]; PAK6 (IntAct/BioGRID) [PMID 28514442, 32707033]; PANK1 (IntAct) [PMID 15161933]; PANK2 (IntAct/BioGRID) [PMID 15161933, 35271311]; PARD3 (BIND/IntAct/BioGRID/HPRD) [PMID 14676191, 15161933, 28514442, 33961781, 35271311, 36931259]; PARD3B (IntAct/BioGRID) [PMID 36931259]; PARD6A (BioGRID/HPRD) [PMID 14676191]; PARD6B (BioGRID/HPRD) [PMID 14676191, 35271311]; PARD6G (IntAct/BioGRID) [PMID 14676191, 35271311]; PARK7 (IntAct/BioGRID) [PMID 29128334]; PARP8 (IntAct/BioGRID) [PMID 36931259]; PCBP1 (IntAct) [PMID 15161933]; PCDH7 (BioGRID) [PMID 36762613]; PCGF5 (IntAct/BioGRID) [PMID 26496610]; PCM1 (IntAct/BioGRID) [PMID 15161933, 26616734, 36931259]; PCNT (IntAct/BioGRID) [PMID 26496610, 35914814]; PDC (HPRD) [PMID 11287646]; PDCD6 (IntAct) [PMID 15161933].
YWHAZ interacts with PDE1A (IntAct) [PMID 16959763]; PDE3A (IntAct) [PMID 15161933]; PDE3B (BioGRID) [PMID 36931259]; PDE6D (DIP) [PMID 26455799]; PDE7A (BioGRID) [PMID 35271311]; PDE7B (BioGRID) [PMID 33961781]; PDPK1 (IntAct/BioGRID) [PMID 31980649, 36503900, 36736316]; PDXK (IntAct) [PMID 15161933]; PDZD11 (BioGRID) [PMID 35271311]; PEAK1 (IntAct/BioGRID) [PMID 36931259]; PER2 (BioGRID) [PMID 35122331]; PFAS (BioGRID) [PMID 22863883]; PFDN2 (BioGRID) [PMID 35831314]; PFKFB2 (IntAct/BioGRID/HPRD) [PMID 12853467, 15161933, 25266655, 28514442, 33961781, 35271311 and 1 more]; PFKFB3 (IntAct/BioGRID) [PMID 28514442, 33961781]; PFKFB4 (IntAct/BioGRID) [PMID 28514442, 33961781, 35271311]; PFKP (IntAct) [PMID 15161933]; PFN1 (IntAct) [PMID 15161933]; PGAM1 (IntAct/HPRD) [PMID 15161933, 16049941]; PGK1 (IntAct/BioGRID) [PMID 15161933, 26344197]; PGLYRP1 (IntAct) [PMID 15161933]; PHACTR4 (IntAct/BioGRID) [PMID 28514442, 33961781, 36931259]; PHB1 (BioGRID) [PMID 19725029]; PHF3 (IntAct/BioGRID) [PMID 26496610, 36931259]; PHLDB1 (IntAct/BioGRID) [PMID 35271311, 36931259].
YWHAZ interacts with PHLDB2 (IntAct/BioGRID) [PMID 15161933, 28514442, 33961781, 35271311, 36931259]; PI4KB (IntAct/BioGRID) [PMID 28514442, 33961781, 35271311]; PIAS1 (BioGRID) [PMID 21988832]; PIH1D1 (BioGRID) [PMID 28515276]; PIK3C2A (IntAct/BioGRID) [PMID 35271311, 36931259]; PIK3C2B (IntAct/BioGRID) [PMID 15161933, 28514442, 33961781, 35271311, 36931259]; PIK3C3 (BioGRID) [PMID 36042481]; PIK3R1 (IntAct/BioGRID) [PMID 10887121, 26839216, 35271311]; PIK3R2 (BioGRID) [PMID 35271311]; PINK1 (BioGRID) [PMID 31300519]; PITPNC1 (IntAct/BioGRID) [PMID 26977884, 36931259]; PKHD1 (BioGRID/HPRD) [PMID 14676191, 33961781, 35271311, 36931259]; PKM (IntAct) [PMID 15161933]; PKP2 (IntAct/BioGRID) [PMID 12941695, 35271311, 36931259]; PLCH1 (IntAct/BioGRID) [PMID 28514442, 33961781, 35271311, 36931259]; PLEC (IntAct/BioGRID) [PMID 36931259]; PLEKHA1 (IntAct/BioGRID) [PMID 36931259]; PLEKHA2 (IntAct/BioGRID) [PMID 35271311, 36931259]; PLEKHA3 (BioGRID) [PMID 33961781, 35271311]; PLEKHA4 (BioGRID) [PMID 31091453]; PLEKHA5 (IntAct/BioGRID) [PMID 35271311, 36931259]; PLEKHA7 (IntAct/BioGRID) [PMID 28514442, 33961781, 35271311, 36931259]; PLEKHG3 (BioGRID) [PMID 36931259]; PLEKHG5 (IntAct/BioGRID) [PMID 28514442, 33961781]; PLEKHM3 (IntAct/BioGRID) [PMID 35271311, 36931259].
YWHAZ interacts with PLEKHO2 (IntAct/BioGRID) [PMID 28514442, 33961781]; PLK4 (BioGRID) [PMID 35271311]; PML (BioGRID) [PMID 34795231]; PNKP (IntAct) [PMID 17353931]; PNMA1 (IntAct/BioGRID/HPRD) [PMID 14676191]; PNMA2 (IntAct/BioGRID/HPRD) [PMID 14676191]; PNN (IntAct) [PMID 17353931]; POTEF (BioGRID) [PMID 36931259]; POTEKP (BioGRID) [PMID 22939629]; PPFIA1 (IntAct/BioGRID) [PMID 28514442, 33961781]; PPFIBP1 (IntAct/BioGRID) [PMID 15161933, 25266655, 25770209, 35271311, 36931259]; PPFIBP2 (BioGRID) [PMID 35271311]; PPIA (IntAct/HPRD) [PMID 15161933, 16049941]; PPIE (BioGRID) [PMID 27684187]; PPIP5K2 (BioGRID) [PMID 35271311]; PPM1A (IntAct/BioGRID) [PMID 36931259]; PPM1H (IntAct/BioGRID) [PMID 27880917, 35271311]; PPP1CC (HPRD) [PMID 15028637]; PPP1R12A (IntAct/BioGRID) [PMID 18094049, 36931259]; PPP1R12C (IntAct/BioGRID) [PMID 36931259]; PPP1R14A (BioGRID) [PMID 15003508]; PPP1R15B (IntAct) [PMID 16959763]; PPP1R3D (IntAct/BioGRID) [PMID 17353931, 32296183]; PPP1R3E (IntAct/BioGRID) [PMID 36931259]; PPP2CB (HPRD) [PMID 14676191].
YWHAZ interacts with PPP2R1A (HPRD) [PMID 14676191]; PPP2R5C (BioGRID) [PMID 35271311]; PPP4R4 (BioGRID) [PMID 36931259]; PPT1 (BioGRID) [PMID 26217791]; PRCC (IntAct/BioGRID) [PMID 26496610]; PRDX1 (IntAct) [PMID 15161933]; PRDX2 (IntAct/BioGRID) [PMID 21988832]; PRICKLE3 (IntAct/BioGRID) [PMID 28514442, 33961781]; PRIM2 (IntAct) [PMID 15161933]; PRKAA1 (BioGRID) [PMID 16306228, 36736316]; PRKAA2 (BioGRID) [PMID 36736316]; PRKACA (IntAct/BioGRID) [PMID 16376338, 35271311]; PRKAR1A (BioGRID) [PMID 16376338]; PRKCA (BioGRID/HPRD) [PMID 11950841]; PRKCD (BioGRID/HPRD) [PMID 9705322, 11950841]; PRKCE (IntAct/BioGRID) [PMID 11950841, 19662078, 31980649]; PRKCI (IntAct/BioGRID/HPRD) [PMID 12893243, 14676191]; PRKCZ (BioGRID) [PMID 10620507, 12893243, 29491746]; PRKD1 (IntAct/BioGRID) [PMID 12893243, 31980649, 35271311]; PRKD2 (BioGRID) [PMID 35271311]; PRKDC (IntAct) [PMID 15161933, 20618440]; PRKN (IntAct/BioGRID) [PMID 25959826, 32929329, 35256949, 35509820]; PRLR (IntAct/HPRD) [PMID 12819209]; PRMT1 (BioGRID) [PMID 34728620]; PRMT5 (IntAct/BioGRID) [PMID 15324660, 23455924].
YWHAZ interacts with PRPF18 (IntAct/BioGRID) [PMID 26496610]; PRPF31 (IntAct/BioGRID) [PMID 36931259]; PRPF8 (BioGRID) [PMID 28515276]; PRR14L (IntAct/BioGRID) [PMID 26496610]; PRR5 (BioGRID) [PMID 36931259]; PRRC2A (BioGRID) [PMID 35271311]; PSD3 (IntAct/BioGRID) [PMID 35271311, 36931259]; PSD4 (BioGRID) [PMID 33961781]; PSMA5 (BioGRID) [PMID 9092538]; PSMB3 (IntAct) [PMID 15161933]; PSMD1 (IntAct) [PMID 15161933]; PSMD14 (BioGRID) [PMID 30745168]; PSMD2 (IntAct) [PMID 15161933]; PSME3 (IntAct) [PMID 15161933]; PTBP1 (IntAct) [PMID 15161933]; PTOV1 (IntAct/BioGRID) [PMID 34654719, 36931259]; PTPDC1 (BioGRID) [PMID 27432908, 33961781]; PTPN13 (IntAct/BioGRID/HPRD) [PMID 7536343, 35271311, 36931259]; PTPN14 (IntAct/BioGRID) [PMID 22948661, 36931259]; PTPN21 (BioGRID) [PMID 35271311]; PTPN3 (IntAct/BioGRID) [PMID 15161933, 27432908, 27880917, 28330616, 28514442, 28675297 and 2 more]; PTPN4 (IntAct/BioGRID) [PMID 27432908, 27880917, 28330616, 28675297]; PTPRA (IntAct/BioGRID) [PMID 26496610]; PTPRO (IntAct/BioGRID) [PMID 21900206]; PUF60 (BioGRID) [PMID 35831314].
YWHAZ interacts with PUM1 (IntAct/BioGRID) [PMID 36931259]; PXN (BIND) [PMID 15163412]; R3HDM1 (IntAct/BioGRID) [PMID 28514442, 33961781, 35271311, 36931259]; R3HDM2 (BioGRID) [PMID 35271311]; RAB11B (BioGRID) [PMID 35271311]; RAB11FIP1 (IntAct/BioGRID) [PMID 28514442, 36931259]; RAB11FIP2 (IntAct/BioGRID) [PMID 26496610, 28514442, 33961781, 35271311, 36931259]; RAB11FIP5 (IntAct/BioGRID) [PMID 35271311, 36931259]; RAB40B (BioGRID) [PMID 33999101]; RABEP1 (IntAct/BioGRID) [PMID 28514442, 33961781, 35271311]; RABGEF1 (IntAct/BioGRID) [PMID 28514442, 33961781, 35271311]; RAC1 (IntAct/BioGRID) [PMID 31980649]; RAC3 (BioGRID) [PMID 31871319]; RACGAP1 (BioGRID) [PMID 35271311]; RAD52 (IntAct/BioGRID) [PMID 19338310]; RADIL (BioGRID) [PMID 35271311]; RAE1 (BioGRID) [PMID 35271311]; RAF1 (BIND/IntAct/DIP/BioGRID/HPRD) [PMID 7559537, 7628630, 7935795, 7939632, 8085158, 8601312 and 25 more]; RAI14 (IntAct/BioGRID) [PMID 15161933, 17353931, 28514442, 33961781, 35271311]; RALGAPA1 (IntAct/BioGRID) [PMID 35271311, 36931259]; RALGAPB (BioGRID) [PMID 35271311]; RALGPS2 (IntAct/BioGRID/HPRD) [PMID 15324660, 17353931, 28514442, 33961781, 35271311, 36931259]; RALY (IntAct) [PMID 20618440]; RAMP3 (HPRD) [PMID 14676191]; RAP1A (IntAct) [PMID 23622247].
YWHAZ interacts with RAP1GAP (IntAct/BioGRID) [PMID 15161933, 36931259]; RAP1GAP2 (BioGRID) [PMID 20936779]; RAPGEF2 (IntAct/BioGRID) [PMID 15161933, 35271311]; RAPGEF6 (BioGRID) [PMID 35271311]; RAPH1 (BioGRID) [PMID 35271311]; RARA (BioGRID) [PMID 23402259]; RASAL2 (IntAct/BioGRID) [PMID 28514442, 33961781, 36931259]; RASAL3 (BioGRID) [PMID 20936779]; RASSF2 (IntAct/BioGRID) [PMID 24255178]; RASSF8 (IntAct/BioGRID) [PMID 28514442, 33961781, 35271311, 36931259]; RB1CC1 (BioGRID) [PMID 35271311]; RBL1 (IntAct) [PMID 17353931]; RBM14 (IntAct/BioGRID) [PMID 36931259]; RBM15 (BioGRID) [PMID 35271311]; RBM26 (IntAct/BioGRID) [PMID 26496610]; RBM27 (IntAct/BioGRID) [PMID 26496610]; RBM39 (BioGRID) [PMID 28302793]; RBM7 (BioGRID) [PMID 36931259]; RBX1 (BioGRID) [PMID 30349055]; RECQL4 (BioGRID) [PMID 29229926]; REEP1 (IntAct/BioGRID) [PMID 28514442]; REEP2 (BioGRID) [PMID 35271311]; REEP3 (IntAct/BioGRID) [PMID 28514442, 33961781, 35271311, 36931259]; REEP4 (IntAct/BioGRID) [PMID 28514442, 33961781, 35271311, 36931259]; REEP6 (IntAct) [PMID 15161933].
YWHAZ interacts with REM1 (BioGRID/HPRD) [PMID 10441394]; REPS2 (IntAct) [PMID 18647389]; RET (BioGRID) [PMID 26616734, 36931259]; RFC4 (IntAct) [PMID 15161933]; RGS12 (IntAct/BioGRID) [PMID 36931259]; RGS3 (IntAct/BioGRID/HPRD) [PMID 11985497, 16160139, 20347994]; RHOA (IntAct) [PMID 16959763]; RHOJ (BioGRID) [PMID 31871319]; RHOQ (BioGRID) [PMID 31871319]; RICTOR (IntAct/BioGRID) [PMID 19720745, 28514442, 33961781, 35271311, 36931259]; RIN1 (IntAct/BioGRID/HPRD) [PMID 9144171, 28514442, 33961781]; RIN3 (IntAct/BioGRID) [PMID 32552912]; RIPK4 (IntAct/BioGRID) [PMID 26972000, 35271311]; RIPOR2 (BioGRID) [PMID 20936779, 24687993]; RMDN3 (BioGRID) [PMID 20936779, 32877691, 35271311]; RND3 (IntAct) [PMID 23622247]; RNF115 (BioGRID) [PMID 35343654]; RNF41 (BioGRID/HPRD) [PMID 14676191, 35271311]; RNF8 (BioGRID) [PMID 35831895]; RNLS (IntAct) [PMID 30456273]; RNPS1 (IntAct) [PMID 17353931]; ROR2 (IntAct/BioGRID) [PMID 36931259]; RPL10A (IntAct) [PMID 15161933]; RPL19 (IntAct/BioGRID) [PMID 15161933, 29530978]; RPL23 (DIP) [PMID 26455799].
YWHAZ interacts with RPL24 (BioGRID) [PMID 29530978]; RPL26 (BioGRID) [PMID 29530978]; RPL31 (IntAct/BioGRID) [PMID 17353931]; RPL5 (IntAct) [PMID 15161933]; RPL6 (IntAct) [PMID 15161933]; RPLP0 (IntAct) [PMID 15161933]; RPLP2 (IntAct) [PMID 15161933]; RPRD1A (IntAct/BioGRID) [PMID 21988832]; RPS15 (BioGRID) [PMID 29530978]; RPS23 (BioGRID) [PMID 29530978]; RPS27A (DIP/BioGRID/HPRD) [PMID 15324660, 26455799, 29530978]; RPS3 (IntAct) [PMID 15161933, 20618440]; RPS4X (BioGRID) [PMID 29530978]; RPS6KA5 (IntAct/BioGRID) [PMID 20129940]; RPS7 (IntAct) [PMID 15161933]; RPS8 (BioGRID) [PMID 29530978]; RPTOR (BioGRID) [PMID 25940091, 35271311]; RRAD (BioGRID/HPRD) [PMID 10441394]; RRAS2 (BioGRID) [PMID 35271311]; RSF1 (BioGRID) [PMID 35271311]; RTCB (IntAct) [PMID 15161933]; RTKN (IntAct/BioGRID) [PMID 36931259]; RTRAF (IntAct) [PMID 15161933]; RUBCN (BioGRID) [PMID 35271311]; RUFY1 (BioGRID) [PMID 36282215].
YWHAZ interacts with RUSC2 (BioGRID) [PMID 36931259]; RUVBL1 (IntAct) [PMID 15161933]; RUVBL2 (IntAct) [PMID 15161933]; S100A6 (IntAct) [PMID 15161933]; SAMD14 (BioGRID) [PMID 29530978]; SAMD4A (IntAct/BioGRID) [PMID 28514442, 30833792, 33961781, 36931259]; SAMD4B (IntAct/BioGRID) [PMID 15161933, 15324660, 17353931, 28514442, 29395067, 35271311]; SAMSN1 (BioGRID) [PMID 20478393]; SASH1 (IntAct/BioGRID) [PMID 35271311, 36931259]; SAV1 (IntAct/BioGRID) [PMID 24255178]; SCAF11 (BioGRID) [PMID 35271311]; SCAMP2 (IntAct) [PMID 15161933]; SCRIB (IntAct/BioGRID) [PMID 36931259]; SDF4 (IntAct/BioGRID) [PMID 26496610]; SDHA (IntAct/BioGRID) [PMID 29128334]; SEC24A (IntAct/BioGRID) [PMID 36931259]; SEC61A1 (IntAct/BioGRID) [PMID 26496610]; SESTD1 (BioGRID) [PMID 35271311]; SET (IntAct) [PMID 15161933]; SF3B1 (IntAct/BioGRID) [PMID 17353931]; SF3B2 (BioGRID) [PMID 35831314]; SF3B3 (IntAct) [PMID 15161933]; SFN (IntAct/BioGRID) [PMID 15161933, 20618440, 22863883, 26186194, 28514442, 33961781 and 2 more]; SGK1 (BioGRID) [PMID 15650334]; SH2B3 (BioGRID) [PMID 36578217].
YWHAZ interacts with SH2D3A (BioGRID) [PMID 33961781]; SH2D3C (IntAct/BioGRID) [PMID 31980649]; SH3BP4 (IntAct/BioGRID) [PMID 15161933, 33761321, 35271311, 36931259]; SH3BP5L (IntAct/BioGRID) [PMID 15161933, 28514442, 33961781]; SH3D19 (IntAct/BioGRID) [PMID 35271311, 36931259]; SH3GL1 (IntAct/BioGRID) [PMID 21900206]; SH3PXD2A (IntAct/BioGRID) [PMID 28514442, 33961781, 35271311, 36931259]; SH3RF1 (IntAct/BioGRID) [PMID 36931259]; SHC1 (IntAct) [PMID 11342545, 19218246]; SHCBP1 (BioGRID) [PMID 35271311]; SHMT2 (BioGRID) [PMID 22658674]; SHROOM3 (IntAct/BioGRID) [PMID 28514442, 36931259]; SHTN1 (IntAct/BioGRID) [PMID 35271311, 36931259]; SIK1 (IntAct/BioGRID/HPRD) [PMID 16306228, 32707033]; SIK2 (IntAct/BioGRID) [PMID 24129571, 36931259]; SIK3 (IntAct/BioGRID/HPRD) [PMID 16306228, 16968750, 22588126, 35271311, 36931259]; SIMC1 (BioGRID) [PMID 20936779]; SINHCAF (BioGRID) [PMID 22865885]; SIPA1 (IntAct/BioGRID) [PMID 28514442, 33961781]; SIPA1L1 (IntAct/BioGRID) [PMID 28514442, 33961781, 36931259]; SIPA1L2 (IntAct/BioGRID) [PMID 28514442, 33961781, 35271311, 36931259]; SIPA1L3 (IntAct/BioGRID) [PMID 15161933, 28514442, 33961781, 35271311, 36931259]; SKIC8 (IntAct) [PMID 15161933]; SLAIN2 (IntAct) [PMID 15161933]; SLC16A11 (IntAct) [PMID 28666119].
YWHAZ interacts with SLC27A2 (IntAct) [PMID 15161933]; SLC4A7 (IntAct/BioGRID) [PMID 35271311, 36931259]; SLC8A2 (HPRD) [PMID 16679322]; SLC9A1 (IntAct) [PMID 11279064]; SLFN11 (BioGRID) [PMID 33863777]; SLK (BioGRID) [PMID 26344197]; SMARCA4 (IntAct/HPRD) [PMID 14676191, 20129940]; SMARCB1 (IntAct) [PMID 16959763]; SMC1A (IntAct/BioGRID) [PMID 26496610]; SMC5 (IntAct) [PMID 17353931]; SMTNL2 (IntAct/BioGRID) [PMID 28514442, 33961781]; SNAI1 (BioGRID) [PMID 29331416]; SNAPIN (IntAct/BioGRID) [PMID 23414517]; SNCA (IntAct/BioGRID) [PMID 31980649]; SNRNP40 (IntAct/BioGRID) [PMID 26496610]; SNRPD2P1 (BioGRID) [PMID 15324660]; SNRPD3 (BioGRID) [PMID 29530978]; SNRPE (BioGRID) [PMID 22863883]; SNRPF (BioGRID) [PMID 22863883]; SNX24 (IntAct/BioGRID) [PMID 21900206]; SNX33 (BioGRID) [PMID 33961781]; SOAT1 (IntAct/BioGRID) [PMID 29128334]; SOD1 (IntAct/BioGRID) [PMID 29128334]; SORBS1 (IntAct/BioGRID) [PMID 36931259]; SORBS2 (IntAct/BioGRID) [PMID 15161933, 21988832, 36931259].
YWHAZ interacts with SOX2 (IntAct/BioGRID) [PMID 23667531]; SPAG5 (BioGRID) [PMID 35271311]; SPARC (BioGRID) [PMID 31536960]; SPATA13 (IntAct/BioGRID) [PMID 28514442, 33961781]; SPATA18 (IntAct/BioGRID) [PMID 36931259]; SPATA2 (BioGRID) [PMID 35271311]; SPECC1 (IntAct/BioGRID) [PMID 35271311, 36931259]; SPEG (IntAct/BioGRID) [PMID 28514442, 33961781]; SPG11 (IntAct) [PMID 36096339]; SPIRE1 (IntAct/BioGRID) [PMID 28514442, 33961781, 35271311]; SPIRE2 (IntAct/BioGRID) [PMID 26496610, 36931259]; SPOP (BioGRID) [PMID 32905556]; SPR (IntAct) [PMID 15161933]; SPRYD3 (IntAct/BioGRID) [PMID 26496610]; SPTAN1 (IntAct/BioGRID/HPRD) [PMID 15161933, 16049941, 35831314]; SPTBN1 (IntAct/BioGRID) [PMID 15161933, 35831314]; SQSTM1 (BioGRID) [PMID 14702098]; SRGAP1 (IntAct/BioGRID) [PMID 15161933, 28514442, 33961781, 35271311]; SRGAP2 (IntAct/BioGRID) [PMID 15161933, 28514442, 33961781, 35271311, 36931259]; SRGAP3 (BioGRID) [PMID 35271311]; SRRM2 (IntAct) [PMID 15161933]; SRSF10 (BioGRID) [PMID 34316707]; SRSF8 (IntAct/BioGRID) [PMID 26496610]; SSB (IntAct) [PMID 15161933]; SSBP1 (BioGRID) [PMID 31536960].
YWHAZ interacts with SSH1 (BIND/IntAct/BioGRID) [PMID 15660133, 19371722, 27432908, 28514442, 28675297]; SSH2 (BIND/IntAct/BioGRID) [PMID 15660133, 35271311, 36931259]; SSH3 (BIND) [PMID 15660133]; SSX2IP (IntAct/BioGRID) [PMID 21988832, 36931259]; STAC (IntAct/BioGRID) [PMID 26186194, 28514442]; STARD9 (IntAct/BioGRID) [PMID 36931259]; STAU1 (BioGRID) [PMID 23125841]; STIM1 (BioGRID) [PMID 35271311]; STIM2 (BioGRID) [PMID 35271311]; STIP1 (BioGRID) [PMID 33239621]; STK11 (IntAct/HPRD) [PMID 16306228, 22575644]; STK25 (IntAct/HPRD) [PMID 11500363, 15037601]; STK38 (IntAct/BioGRID/HPRD) [PMID 15324660]; STOX2 (IntAct/BioGRID) [PMID 36931259]; STRAP (BIND) [PMID 10488331]; STXBP1 (HPRD) [PMID 16049941]; SUCO (IntAct/BioGRID) [PMID 28514442, 33961781]; SUPT6H (IntAct) [PMID 15161933]; SVIL (IntAct/BioGRID) [PMID 36931259]; SYDE2 (IntAct/BioGRID) [PMID 28514442, 33961781, 36931259]; SYN1 (BioGRID) [PMID 35271311]; SYN2 (BioGRID) [PMID 10358015]; SYNE1 (BioGRID) [PMID 36931259]; SYNE2 (IntAct/BioGRID) [PMID 36931259]; SYNGAP1 (BioGRID) [PMID 33961781].
YWHAZ interacts with SYNPO (BioGRID) [PMID 20936779]; SYNPO2 (BioGRID) [PMID 20936779]; SYNRG (IntAct/BioGRID) [PMID 36931259]; TAB1 (IntAct/BioGRID) [PMID 36931259]; TAB2 (IntAct/BioGRID) [PMID 21988832, 36931259]; TAB3 (BioGRID) [PMID 36931259]; TACC2 (BioGRID) [PMID 35271311]; TANC1 (IntAct/BioGRID) [PMID 36931259]; TANC2 (IntAct/BioGRID) [PMID 36931259]; TARDBP (BioGRID) [PMID 29715546]; TAX1BP1 (BioGRID) [PMID 33545068]; TBC1D1 (IntAct/BioGRID) [PMID 28514442, 33961781, 35271311, 36931259]; TBC1D22B (BioGRID) [PMID 35271311]; TBC1D4 (IntAct/BioGRID) [PMID 15161933, 25266655, 25770209, 28514442, 33961781, 35271311 and 1 more]; TBC1D5 (BioGRID) [PMID 36931259]; TBC1D7 (BioGRID) [PMID 30143532, 35271311]; TBXA2R (BioGRID/HPRD) [PMID 16413928]; TCF25 (BioGRID) [PMID 35271311]; TCP1 (IntAct) [PMID 15161933]; TENT5C (BioGRID) [PMID 32963011]; TERT (BioGRID) [PMID 10835362]; TESK2 (IntAct/BioGRID) [PMID 32707033, 35271311, 36931259]; TESPA1 (IntAct/BioGRID) [PMID 26186194, 28514442]; TET2 (BioGRID) [PMID 29735542, 35271311, 36931259]; TEX2 (BioGRID) [PMID 36931259].
YWHAZ interacts with TFCP2 (IntAct) [PMID 20195357]; TFEB (IntAct/BioGRID) [PMID 28514442, 33961781]; TFRC (IntAct) [PMID 15161933]; TGFBR1 (IntAct) [PMID 19732720]; TGIF2LY (IntAct) [PMID 20618440]; TGM2 (BioGRID) [PMID 22863883]; TH (IntAct/BioGRID/HPRD) [PMID 11359875, 18181650, 19801645, 34031189]; THAP9 (BioGRID) [PMID 35271311]; TIAM1 (IntAct/BioGRID) [PMID 28514442, 33961781, 35271311, 36931259]; TICRR (BioGRID) [PMID 35271311]; TIMM13 (IntAct/BioGRID) [PMID 26496610]; TIMM50 (IntAct) [PMID 17353931]; TJP1 (IntAct/BioGRID) [PMID 36931259]; TJP2 (IntAct/BioGRID/HPRD) [PMID 15324660, 17353931, 35271311]; TK1 (IntAct) [PMID 15161933]; TKT (IntAct/BioGRID) [PMID 15161933, 31536960]; TLN1 (IntAct) [PMID 15161933]; TMCC1 (IntAct/BioGRID) [PMID 36931259]; TMCC3 (IntAct/BioGRID) [PMID 36931259]; TMEM102 (BioGRID) [PMID 35271311]; TMEM11 (BioGRID) [PMID 35271311]; TMIGD3 (BioGRID) [PMID 15324660]; TNFAIP3 (BioGRID/HPRD) [PMID 8702721, 9299557, 20936779, 21988832]; TNK1 (IntAct/BioGRID) [PMID 25852190, 32707033]; TNK2 (BioGRID) [PMID 36736316].
YWHAZ interacts with TNPO1 (IntAct) [PMID 15161933]; TNS1 (BioGRID) [PMID 20936779]; TP53 (IntAct/BioGRID/HPRD) [PMID 9620776, 16376338, 22653443, 35271311]; TP53BP1 (BioGRID) [PMID 22990118]; TP53BP2 (IntAct/BioGRID) [PMID 15161933, 26496610, 28514442, 36931259]; TPD52 (IntAct) [PMID 15161933]; TPD52L1 (IntAct/HPRD) [PMID 12963375]; TPH1 (BioGRID/HPRD) [PMID 8101440]; TPI1 (IntAct/BioGRID) [PMID 15161933, 31536960]; TPM1 (IntAct) [PMID 20618440]; TRA2B (IntAct/BioGRID/HPRD) [PMID 15324660, 17353931]; TRAF2 (BioGRID) [PMID 35831314]; TRAK1 (IntAct/BioGRID) [PMID 35271311, 36931259]; TRAP1 (IntAct) [PMID 15161933]; TRAPPC1 (BioGRID) [PMID 35271311]; TRAPPC11 (BioGRID) [PMID 35271311]; TRAPPC2 (BioGRID) [PMID 35271311]; TRAPPC2B (BioGRID) [PMID 35271311]; TRIM21 (IntAct/BioGRID/HPRD) [PMID 15324660, 29673441]; TRIM25 (IntAct/BioGRID) [PMID 22810585, 29117863]; TRIM28 (IntAct) [PMID 15161933]; TRIM32 (BioGRID) [PMID 23444366]; TRIM37 (BioGRID) [PMID 33194618]; TRIM59 (BioGRID) [PMID 30585270]; TRIM67 (BioGRID) [PMID 36215168].
YWHAZ interacts with TRIM7 (BioGRID) [PMID 36042481]; TRIP12 (IntAct/BioGRID) [PMID 35271311, 36931259]; TRPM7 (IntAct/BioGRID) [PMID 36931259]; TSC1 (BioGRID/HPRD) [PMID 12176984, 35271311]; TSC2 (BIND/IntAct/BioGRID/HPRD) [PMID 12176984, 12438239, 12468542, 15161933, 16636147, 20618440 and 3 more]; TSC22D4 (BioGRID) [PMID 36931259]; TSFM (IntAct) [PMID 15161933]; TSR1 (IntAct) [PMID 15161933]; TTC28 (BioGRID) [PMID 36931259]; TTN (IntAct) [PMID 20618440]; TUBA1A (IntAct) [PMID 15324660, 27291054]; TUBA1B (IntAct) [PMID 15161933]; TUBA1C (IntAct) [PMID 20618440]; TUBA3C (BioGRID) [PMID 15324660]; TUBA4A (HPRD) [PMID 11563969]; TUBB (IntAct/BioGRID/HPRD) [PMID 15324660, 16049941]; TUBB1 (IntAct) [PMID 15161933]; TUBB2A (IntAct) [PMID 20618440]; TUBB3 (IntAct) [PMID 27291054]; TUBG1 (IntAct/BioGRID) [PMID 14676191]; TUT1 (IntAct) [PMID 20618440]; TXLNA (BioGRID) [PMID 35831314]; TXN (IntAct) [PMID 15161933]; U2AF2 (BioGRID) [PMID 26641092]; UACA (IntAct/BioGRID) [PMID 28514442, 33961781].
YWHAZ interacts with UAP1 (IntAct/BioGRID) [PMID 36931259]; UBA1 (IntAct/BioGRID) [PMID 15161933, 35831314]; UBA52 (DIP/BioGRID/HPRD) [PMID 15324660, 26455799, 29530978]; UBAC1 (IntAct) [PMID 31413325]; UBB (DIP/BioGRID/HPRD) [PMID 15324660, 26455799, 29530978]; UBC (IntAct/DIP/BioGRID/HPRD) [PMID 15324660, 26455799, 29530978]; UBE2L6 (BioGRID) [PMID 27684187]; UBE2M (BioGRID) [PMID 28581483]; UBE2V1 (BioGRID) [PMID 22863883]; UBE3A (IntAct/BioGRID) [PMID 21900206]; UCHL1 (BioGRID/HPRD) [PMID 16049941, 32120844]; UCHL5 (BioGRID) [PMID 21800051]; UCP2 (BIND/BioGRID/HPRD) [PMID 10785390]; UCP3 (BIND/BioGRID/HPRD) [PMID 10785390]; UFL1 (BioGRID) [PMID 32807901]; ULK1 (BioGRID) [PMID 35271311]; ULK3 (BioGRID) [PMID 36736316]; UNC119 (DIP) [PMID 26455799]; UNC119B (DIP) [PMID 26455799]; UNG (HPRD) [PMID 16049941]; UNK (BioGRID) [PMID 25737280]; UPF1 (IntAct) [PMID 15161933]; USP21 (BioGRID) [PMID 35271311]; USP31 (IntAct/BioGRID) [PMID 36931259]; USP42 (IntAct) [PMID 20618440].
YWHAZ interacts with USP43 (IntAct/BioGRID) [PMID 36931259]; USP46 (BioGRID) [PMID 35271311]; USP54 (IntAct/BioGRID) [PMID 35271311, 36931259]; USP6NL (IntAct/BioGRID) [PMID 36931259]; USP7 (HPRD) [PMID 14676191]; USP8 (IntAct/BioGRID) [PMID 15161933, 15324660, 17353931, 28514442, 29473952, 33961781 and 2 more]; USP9X (HPRD) [PMID 14676191, 16306228]; UVRAG (IntAct/BioGRID) [PMID 35271311, 36931259]; VAPA (BioGRID) [PMID 35271311]; VAPB (BioGRID) [PMID 35271311]; VARS1 (IntAct) [PMID 15161933]; VASP (IntAct) [PMID 20618440]; VCAM1 (IntAct/BioGRID) [PMID 19738201, 22623428]; VCL (IntAct/BioGRID) [PMID 15161933, 22863883]; VCP (IntAct/BioGRID) [PMID 15161933, 21988832, 23383273, 35562734, 36300783]; VDAC1 (IntAct/BioGRID) [PMID 29128334]; VIM (IntAct/BioGRID/HPRD) [PMID 10887173, 15161933, 20618440, 36931259]; VIRMA (IntAct/BioGRID) [PMID 15161933, 29507755, 35271311, 36931259]; VPS13D (IntAct/BioGRID) [PMID 28514442, 33961781, 36931259]; WASF1 (BioGRID) [PMID 35271311]; WASF3 (BioGRID) [PMID 35271311]; WDR20 (BioGRID) [PMID 35271311]; WDR37 (IntAct/BioGRID) [PMID 28514442, 33961781]; WDR5 (BioGRID) [PMID 33022573]; WDR6 (HPRD) [PMID 11912194].
YWHAZ interacts with WDR62 (IntAct/BioGRID) [PMID 26496610, 28514442, 33961781, 35271311, 36931259]; WDR76 (BioGRID) [PMID 27248496]; WDR77 (IntAct) [PMID 15324660]; WEE1 (IntAct/BioGRID/HPRD) [PMID 15161933, 35271311, 36931259]; WNK1 (IntAct/BioGRID) [PMID 20936779, 35271311, 36931259]; WNK2 (BioGRID) [PMID 20936779, 35271311]; WNK4 (IntAct) [PMID 20618440]; WTAP (IntAct/BioGRID) [PMID 15161933, 35271311]; WWC1 (IntAct) [PMID 15161933]; WWC2 (IntAct/BioGRID) [PMID 15161933, 35271311, 36931259]; WWOX (BioGRID) [PMID 24550385]; WWP2 (BioGRID) [PMID 31048545]; WWTR1 (IntAct/BioGRID) [PMID 11118213, 20936779]; XPO1 (IntAct/BioGRID) [PMID 15161933, 26496610]; XRCC6 (IntAct/BioGRID/HPRD) [PMID 16169070]; YAF2 (BioGRID) [PMID 27684187]; YAP1 (IntAct/BioGRID) [PMID 15161933, 24255178, 25670079, 26578655, 27684187, 28205554 and 5 more]; YBX1 (IntAct) [PMID 15161933]; YWHAB (IntAct/DIP/BioGRID/HPRD) [PMID 11912194, 20618440, 24255178, 26344197, 26455799, 26496610 and 6 more]; YWHAE (IntAct/BioGRID/HPRD) [PMID 11912194, 15364926, 16306228, 16376338, 16959763, 17979178 and 15 more]; YWHAG (IntAct/DIP/BioGRID) [PMID 16959763, 20618440, 22863883, 26344197, 26455799, 26496610 and 7 more]; YWHAH (IntAct/DIP/BioGRID/HPRD) [PMID 14676191, 17979178, 20618440, 22863883, 26344197, 26455799 and 6 more]; YWHAQ (IntAct/DIP/BioGRID) [PMID 20618440, 22863883, 26455799, 26496610, 28514442, 33961781 and 3 more]; ZBTB21 (IntAct/BioGRID) [PMID 35271311, 36931259]; ZBTB33 (BioGRID) [PMID 35851744].
YWHAZ interacts with ZC3H13 (IntAct) [PMID 15161933]; ZC3H18 (BioGRID) [PMID 29298432]; ZFP36L1 (IntAct/BioGRID) [PMID 15538381, 35271311]; ZFP36L2 (IntAct/BioGRID) [PMID 28514442, 29449217, 33961781, 35271311, 36931259]; ZFYVE19 (BioGRID) [PMID 22863883]; ZHX2 (BioGRID) [PMID 16968750]; ZNF146 (IntAct/BioGRID) [PMID 36931259]; ZNF395 (BioGRID) [PMID 33961781, 35271311]; ZNF397 (IntAct/BioGRID) [PMID 28514442]; ZNF598 (BioGRID) [PMID 35271311]; ZNF629 (IntAct/BioGRID) [PMID 36931259]; ZNF638 (BioGRID) [PMID 35271311]; ZNF839 (BioGRID) [PMID 20936779]; ZRANB1 (BioGRID) [PMID 35944360].
YWHAZ is in a complex with BRAF (CORUM) [PMID 17097148, 18332145]; CDC37 (CORUM) [PMID 14743216]; FOXO3 (IntAct) [PMID 10102273, 11864996, 14681455, 21621563]; HSP90AA1 (CORUM) [PMID 14743216]; HSP90AB1 (CORUM) [PMID 14743216]; HSPA4 (CORUM) [PMID 14743216]; MAP2K5 (CORUM) [PMID 14743216]; MAP3K3 (CORUM) [PMID 14743216]; MARK2 (CORUM) [PMID 14743216]; PDRG1 (CORUM) [PMID 14743216]; PFDN2 (CORUM) [PMID 14743216]; RAF1 (CORUM) [PMID 17097148, 18332145]; TRAF7 (CORUM) [PMID 14743216]; YWHAB (CORUM) [PMID 14743216]; YWHAE (CORUM) [PMID 14743216]; YWHAG (CORUM) [PMID 14743216]; YWHAH (CORUM) [PMID 14743216]; YWHAQ (CORUM) [PMID 14743216].